microRNA set: regulation of cardiac muscle cell proliferation (GO:0060043)
Species: Mus musculus
Database: miEAA, GO Annotations indirect mature

microRNAs (30):
mmu-let-7b-5p, mmu-miR-122-5p, mmu-miR-125b-1-3p, mmu-miR-128-3p, mmu-miR-129-5p, mmu-miR-140-5p, mmu-miR-15a-5p, mmu-miR-17-5p, mmu-miR-181a-5p, mmu-miR-1897-5p, mmu-miR-1a-3p, mmu-miR-223-3p, mmu-miR-26a-5p, mmu-miR-27a-3p, mmu-miR-297a-5p, mmu-miR-301b-3p, mmu-miR-324-3p, mmu-miR-335-3p, mmu-miR-340-5p, mmu-miR-34a-5p, mmu-miR-34b-5p, mmu-miR-425-5p, mmu-miR-466d-5p, mmu-miR-466i-5p, mmu-miR-466k,
mmu-miR-466l-5p, mmu-miR-503-5p, mmu-miR-5101, mmu-miR-541-5p, mmu-miR-692
